Disease: autosomal dominant nonsyndromic deafness
Species: Xenopus tropicalis
Database: Alliance of Genome Resources disease annotations
Description: A nonsyndromic deafness characterized by an autosomal dominant inheritance mode.
Identifier: DOID:0050564
Synonyms: autosomal dominant deafness; AUTOSOMAL DOMINANT NONSYNDROMIC HEARING IMPAIRMENT; AUTOSOMAL DOMINANT NONSYNDROMIC HEARING LOSS; AUTOSOMAL DOMINANT NON-SYNDROMIC SENSORINEURAL DEAFNESS TYPE DFNA
Parent terms: is a nonsyndromic deafness; is a autosomal dominant disease; is a sensorineural hearing loss
Child terms with annotated genes: autosomal dominant auditory neuropathy 1 (3); autosomal dominant nonsyndromic deafness 80 (1); autosomal dominant nonsyndromic deafness 84 (1); autosomal dominant nonsyndromic deafness 85 (1); autosomal dominant nonsyndromic deafness 87 (1); autosomal dominant nonsyndromic deafness 90 (1); autosomal dominant nonsyndromic deafness 81 (1); autosomal dominant nonsyndromic deafness 83 (1); autosomal dominant nonsyndromic deafness 86 (1); autosomal dominant nonsyndromic deafness 88 (1); autosomal dominant nonsyndromic deafness 89 (1); autosomal dominant nonsyndromic deafness 71 (1); autosomal dominant nonsyndromic deafness 72 (1); autosomal dominant nonsyndromic deafness 73 (1); autosomal dominant nonsyndromic deafness 34 (4); autosomal dominant nonsyndromic deafness 1 (1); autosomal dominant nonsyndromic deafness 10 (1); autosomal dominant nonsyndromic deafness 11 (1); autosomal dominant nonsyndromic deafness 12 (1); autosomal dominant nonsyndromic deafness 15 (1); autosomal dominant nonsyndromic deafness 17 (1); autosomal dominant nonsyndromic deafness 20 (7); autosomal dominant nonsyndromic deafness 21 (1); autosomal dominant nonsyndromic deafness 22 (1); autosomal dominant nonsyndromic deafness 23 (1); autosomal dominant nonsyndromic deafness 25 (6); autosomal dominant nonsyndromic deafness 27 (1); autosomal dominant nonsyndromic deafness 28 (1); autosomal dominant nonsyndromic deafness 2A (2); autosomal dominant nonsyndromic deafness 2B (1); autosomal dominant nonsyndromic deafness 36 (1); autosomal dominant nonsyndromic deafness 3A (1); autosomal dominant nonsyndromic deafness 3B (1); autosomal dominant nonsyndromic deafness 40 (1); autosomal dominant nonsyndromic deafness 41 (1); autosomal dominant nonsyndromic deafness 44 (1); autosomal dominant nonsyndromic deafness 4A (4); autosomal dominant nonsyndromic deafness 4B (1); autosomal dominant nonsyndromic deafness 5 (1); autosomal dominant nonsyndromic deafness 56 (1); autosomal dominant nonsyndromic deafness 6 (1); autosomal dominant nonsyndromic deafness 64 (1); autosomal dominant nonsyndromic deafness 65 (1); autosomal dominant nonsyndromic deafness 66 (1); autosomal dominant nonsyndromic deafness 67 (1); autosomal dominant nonsyndromic deafness 68 (1); autosomal dominant nonsyndromic deafness 69 (1); autosomal dominant nonsyndromic deafness 7 (1); autosomal dominant nonsyndromic deafness 70 (1); autosomal dominant nonsyndromic deafness 9 (1); autosomal dominant nonsyndromic deafness 78 (1); autosomal dominant nonsyndromic deafness 79 (1); autosomal dominant nonsyndromic deafness 74 (1); autosomal dominant nonsyndromic deafness 75 (1); autosomal dominant nonsyndromic deafness 76 (1); autosomal dominant nonsyndromic deafness 77 (1); autosomal dominant auditory neuropathy 3 (1)
Evidence codes: IEA electronic annotation

Associated genes (4):
- atp11a (ATPase, class VI, type 11A): implicated via orthology, IEA based on ATP11A (Hsa)
- espn (espin): implicated via orthology, IEA based on ESPN (Hsa)
- grhl2 (grainyhead like transcription factor 2): implicated via orthology, IEA based on grhl2b (Dre)
- trrap (transformation/transcription domain-associated protein): implicated via orthology, IEA based on trrap (Dre)

Further genes annotated to more specific terms (70):
abcc1, acta1, acta2, acta4, actb, actc1, actg1, atoh1, ccdc50, cd164l2, ceacam8l, coch, crym, diablo, diaph1, diaph2, diaph3, dmxl2, elmod3, epha10.2, eya4, gjb2, gjb3, greb1l, gsdme,
homer2, kcnq4, kitlg, lmx1a, LOC100491706, LOC100493418, LOC100493774, LOC100494817, LOC100498521, LOC108644478, map1b, mcm2, MGC75582, myh9, myo3a, myo6, myo7a, nlrp12, nlrp3l, osbpl2, p2rx2, pde1c, pi4kb, pls1, pou4f3,
ptprq, rest, ripor2, scd, six1, slc12a2, slc17a8, slc44a4, tbc1d24, tecta, thoc1, tmc1, tmem43, tnc, trpv4, trpv4l, trpv4l.2, trpv4l.3, usp48, wfs1
